Compound: PD220047
Species: Homo sapiens
Database: Probes & Drugs

Targets (8):
- GRIN2B (glutamate ionotropic receptor NMDA type subunit 2B): biochemical pActivity 5.12
- GRIN2C (glutamate ionotropic receptor NMDA type subunit 2C): biochemical pActivity 5.12
- GRIN3A (glutamate ionotropic receptor NMDA type subunit 3A): biochemical pActivity 5.12
- GRIN3B (glutamate ionotropic receptor NMDA type subunit 3B): biochemical pActivity 5.12
- DNM1 (dynamin 1): biochemical pActivity 4.4
- GRIN1 (glutamate ionotropic receptor NMDA type subunit 1): biochemical pActivity 5.12
- GRIN2D (glutamate ionotropic receptor NMDA type subunit 2D): biochemical pActivity 5.12
- GRIN2A (glutamate ionotropic receptor NMDA type subunit 2A): biochemical pActivity 5.12
